# ZNF865 (zinc finger protein 865)

Organism: Homo sapiens
Source: ChEA3 tissue library, other lower GI
Content: genes co-expressed with the factor in samples of this tissue

Co-expressed genes (300):
RAVER1, CIC, FOXO6, TEAD3, NFIX, LTBP3, TNRC18, EMILIN1, PDK2, C1QL1, ZNRF2P1, SPEG, THRA, GRIK5, EFNB1, LTBP4, ZFPM1, SETD1B, KHSRP, H1-10, PRR12, PITX1, MYL9, SDF4, SCAF1,
HTRA3, BAHCC1, ADGRL1, ANKRD63, FBRSL1, SKI, PIK3R2, AMH, IGLON5, GPR142, MSNP1, CFL1P4, AC005014.5, FBRS, GNAI2P1, SDC3, FEV, DMPK, STRN4, SORCS2, RP11-434H6.2, NECTIN1, TUBB8P6, CHCHD3P1, SMTN,
FOXF2, SNRPGP8, CTB-50L17.10, KCNH2, RP11-350D17.3, NUTM2F, FAIM2, CSNK1G2, NTN3, MLLT1, JPH2, CIZ1, CALM3, ZFAND3, RP11-481K9.4, CDC42EP5, LIMS2, CEP170B, MTSS2, TMEM238, ADGRB2, NTN1, TCF3, NCOR2, RNF44,
SSTR5, SEPTIN9, INTS1, RP11-286H14.4, LCN9, WIZ, DYNLL1P3, PFN1P11, CTB-60B18.23, AGRN, MIB2, LA16C-3G11.7, MAP7D1, CLIC1P1, TEF, ADGRA2, MEGF8, NRARP, PLPPR3, IRF2BPL, LRP5, ATN1, BTBD17, ARHGEF18, GIPC3,
PABPC1P10, ZNF219, RP11-77P16.1, GSK3A, LOXL1, PRRC2A, RXRA, RP11-524L6.2, ZNF358, LLGL1, RP11-467N20.7, PPP1R12C, HLA-DRB8, GRIN2D, GNG8, SLC25A5P8, STK11, SCARF2, SBF1, PKMP2, H1-0, COL16A1, GRINA, SH3GL1, LRP3,
CLIP2, ANGPTL6, PDLIM7, ELN, SRF, COL9A3, TP53I11, RP11-396C23.3, FOXP4, CLPTM1, DAB2IP, ATP5MC2P1, HNRNPA3P16, AC009502.1, CHPF, CARM1, WASF4P, DPP3P1, REXO1, RP11-815J4.5, TTYH3, RAB1C, RASD2, SCN4B, SETD1A,
SSXP10, RP11-451J24.1, LAMB2, COL13A1, TUBB4BP7, PRR13P4, RPL7P3, SAR1AP1, FCGRT, RP11-355K23B.1, RP11-615I2.3, KDM6B, ENTR1P2, GDF10, ADCY5, MAN2B1, PKD1, PLXNB2, HCFC1, FZD8, FLT1P1, NOP53, MICALL1, MDFI, HDAC5,
RHBDF1P1, CTDSP1, BCL9L, EEF1A1P15, TLE2, TSC22D4, GNAO1, RAP1BP1, VDAC1P10, CAVIN1, CHERP, PPP6R1, HS6ST1P1, ZDHHC8, ABHD17A, ITGB1P1, MLXIP, ULK1, RPL7AP38, TM9SF4, HNRNPA1P18, DGCR2, BTBD2, RIN3, BCAR1,
COL6A2, DAGLA, RP11-241F15.9, NKX2-3, RP11-147K6.2, CMIP, CTA-714B7.4, ADAMTS7, SHC1P1, GPR119, PCSK1N, PLEC, TOM1L2, ZBTB47, PHF2P2, ASB2, SLC25A23, FOXF1, AP000593.5, SNRPCP8, FNDC1, CTD-2501O3.2, RP11-759L5.2, LRRC4B, DACT3,
REPIN1, SDC4P, MINK1, AOC3, ZER1, RP13-75G22.1, RAPGEF1, SFRP2, ASIC1, CLEC2L, NCS1, AGPAT1, ABL1, ACTN1, TSPAN18, INSM1, RP11-80H5.5, CD99L2, DVL3, TNK2, C1DP2, ARHGEF40, RP11-672L10.5, KCNMA1, RPL7P5,
CBX6, MTA1, RPLP0P11, NR2F6, TPM2, MEF2D, FRZB, TRAF7, RAI1, RP11-166J22.1, SF3A1, CACTIN, EFNA2, EPN1, MAPK3, ATG2A, DAG1, RPS7P6, TRIM8, CAP1P2, RP11-350J20.9, PRXL2B, MMP15, AC017079.3, MMP23B,
FCF1P4, HSPB7, HOXC6, LLPAC-136A2.1, MBD6, RP6-29D12.3, RP11-429H5.1, RGMA, LAPTM4BP1, BAG6, RP11-958N24.1, HES4, PIP5K1C, WNK2, CPSF1, PTBP1, TMEM94, CTD-2122P11.1, CLCN7, MN1, EPB41L1, ERBB2, ARL2BPP2, GLIS2, RPS15AP9
